Relations of Homo sapiens UBFD1 in curated interaction databases, through Pathway Commons

UBFD1 interacts with APEX1 (BioGRID) [PMID 28986522]; BRD4 (BioGRID) [PMID 32416067]; CDH1 (BioGRID) [PMID 25468996]; CKB (BioGRID) [PMID 22863883]; CNDP2 (BioGRID) [PMID 22863883]; CSE1L (BioGRID) [PMID 22863883]; DCAF15 (BioGRID) [PMID 31452512]; EIF4E (BioGRID) [PMID 26344197]; EIF5 (BioGRID) [PMID 22863883]; ERP44 (BioGRID) [PMID 22863883]; EWSR1 (BioGRID) [PMID 24999758]; FERMT2 (BioGRID) [PMID 22863883]; FHIP2A (IntAct) [PMID 34882091]; FSD1 (IntAct/BioGRID) [PMID 26186194, 28514442, 33961781]; G6PD (BioGRID) [PMID 22863883]; GNAI3 (BioGRID) [PMID 22863883]; GNS (BioGRID) [PMID 22863883]; HNRNPK (BioGRID) [PMID 22863883]; ISOC1 (BioGRID) [PMID 22863883]; KRIT1 (IntAct/BioGRID) [PMID 28514442, 33961781]; LDHB (BioGRID) [PMID 22863883]; MVK (BioGRID) [PMID 35831314]; NAA40 (BioGRID) [PMID 33916271]; NFKBIA (BioGRID) [PMID 26186194]; NHERF1 (BioGRID) [PMID 22863883].
UBFD1 interacts with NPEPPS (BioGRID) [PMID 22863883]; PAK2 (BioGRID) [PMID 22863883]; PBDC1 (BioGRID) [PMID 35831314]; PDPK1 (BioGRID) [PMID 35831314]; PMVK (BioGRID) [PMID 35831314]; PSMC3 (BioGRID) [PMID 22939629]; PSMC4 (BioGRID) [PMID 35271311]; RICTOR (BioGRID) [PMID 35973513]; SCLY (BioGRID) [PMID 22863883]; SEM1 (IntAct/BioGRID) [PMID 24811749]; SH2D4A (BioGRID) [PMID 35831314]; SNRPF (BioGRID) [PMID 22863883]; SWSAP1 (IntAct) [PMID 31665741]; TBCB (BioGRID) [PMID 22863883]; TGM2 (BioGRID) [PMID 22863883]; TMEM248 (IntAct/BioGRID) [PMID 26496610]; UBC (BioGRID) [PMID 19285159]; UBE2S (BioGRID) [PMID 22939629]; VCL (BioGRID) [PMID 22863883]; YWHAG (BioGRID) [PMID 22863883]; YWHAH (BioGRID) [PMID 22863883]; YWHAQ (BioGRID) [PMID 22863883]; ZNF622 (BioGRID) [PMID 22863883]; ZRANB1 (BioGRID) [PMID 35944360].